# Bethlem myopathy ORPHA:610

Organism: Homo sapiens
Source: Enrichr library Orphanet Augmented 2021
Set type: genes associated with a disease
Resource: http://www.orphadata.org/

Genes (100):
- ADAMTS12 (ADAM metallopeptidase with thrombospondin type 1 motif 12)
- ADAMTS2 (ADAM metallopeptidase with thrombospondin type 1 motif 2)
- ADAMTSL1 (ADAMTS like 1)
- ADGRL4 (adhesion G protein-coupled receptor L4)
- ANGPTL2 (angiopoietin like 2)
- ANTXR1 (ANTXR cell adhesion molecule 1)
- BGN (biglycan)
- C1QTNF5 (C1q and TNF related 5)
- C1R (complement C1r)
- C1S (complement C1s)
- CALD1 (caldesmon 1)
- CAVIN1 (caveolae associated protein 1)
- CCDC80 (coiled-coil domain containing 80)
- CCN1 (cellular communication network factor 1)
- CCN2 (cellular communication network factor 2)
- CCN4 (cellular communication network factor 4)
- CDH11 (cadherin 11)
- COL12A1 (collagen type XII alpha 1 chain)
- COL14A1 (collagen type XIV alpha 1 chain)
- COL16A1 (collagen type XVI alpha 1 chain)
- COL1A1 (collagen type I alpha 1 chain)
- COL1A2 (collagen type I alpha 2 chain)
- COL3A1 (collagen type III alpha 1 chain)
- COL4A1 (collagen type IV alpha 1 chain)
- COL4A2 (collagen type IV alpha 2 chain)
- COL5A1 (collagen type V alpha 1 chain)
- COL5A2 (collagen type V alpha 2 chain)
- COL6A1 (collagen type VI alpha 1 chain)
- COL6A2 (collagen type VI alpha 2 chain)
- COL6A3 (collagen type VI alpha 3 chain)
- CSPG4 (chondroitin sulfate proteoglycan 4)
- CXCL12 (C-X-C motif chemokine ligand 12)
- DCN (decorin)
- DDR2 (discoidin domain receptor tyrosine kinase 2)
- DKK3 (dickkopf Wnt signaling pathway inhibitor 3)
- EDNRA (endothelin receptor type A)
- EFEMP2 (EGF-like fibulin extracellular matrix protein 2)
- EHD2 (EH domain containing 2)
- FAP (fibroblast activation protein alpha)
- FAT4 (FAT atypical cadherin 4)
- FBN1 (fibrillin 1)
- FIBIN (fin bud initiation factor homolog)
- FKBP10 (FKBP prolyl isomerase 10)
- FKBP9 (FKBP prolyl isomerase 9)
- FLNC (filamin C)
- FN1 (fibronectin 1)
- FNDC1 (fibronectin type III domain containing 1)
- FSTL1 (follistatin like 1)
- HMCN1 (hemicentin 1)
- HSPG2 (heparan sulfate proteoglycan 2)
- HTRA1 (HtrA serine peptidase 1)
- IGFBP5 (insulin like growth factor binding protein 5)
- ISLR (immunoglobulin superfamily containing leucine rich repeat)
- KIRREL1 (kirre like nephrin family adhesion molecule 1)
- LAMA2 (laminin subunit alpha 2)
- LAMA4 (laminin subunit alpha 4)
- LAMB1 (laminin subunit beta 1)
- LAMB2 (laminin subunit beta 2)
- LMOD1 (leiomodin 1)
- LOX (lysyl oxidase)
- LOXL1 (lysyl oxidase like 1)
- LOXL2 (lysyl oxidase like 2)
- LRRC15 (leucine rich repeat containing 15)
- LTBP2 (latent transforming growth factor beta binding protein 2)
- LUM (lumican)
- MEDAG (mesenteric estrogen dependent adipogenesis)
- MFAP4 (microfibril associated protein 4)
- MMP2 (matrix metallopeptidase 2)
- MRC2 (mannose receptor C-type 2)
- MRGPRF (MAS related GPR family member F)
- MXRA5 (matrix remodeling associated 5)
- MXRA8 (matrix remodeling associated 8)
- NID2 (nidogen 2)
- NNMT (nicotinamide N-methyltransferase)
- OLFML3 (olfactomedin like 3)
- PALLD (palladin, cytoskeletal associated protein)
- PAMR1 (peptidase domain containing associated with muscle regeneration 1)
- PARVA (parvin alpha)
- PCDH18 (protocadherin 18)
- PCOLCE (procollagen C-endopeptidase enhancer)
- PDGFRA (platelet derived growth factor receptor alpha)
- PDGFRB (platelet derived growth factor receptor beta)
- PDZRN3 (PDZ domain containing ring finger 3)
- PHLDB1 (pleckstrin homology like domain family B member 1)
- POSTN (periostin)
- PRRX1 (paired related homeobox 1)
- PTPN21 (protein tyrosine phosphatase non-receptor type 21)
- SNAI2 (snail family transcriptional repressor 2)
- SOD3 (superoxide dismutase 3)
- SRPX (sushi repeat containing protein X-linked)
- SRPX2 (sushi repeat containing protein X-linked 2)
- SSC5D (scavenger receptor cysteine rich family member with 5 domains)
- SYDE1 (synapse defective Rho GTPase activating protein 1)
- THBS2 (thrombospondin 2)
- THY1 (Thy-1 cell surface antigen)
- TIMP3 (TIMP metallopeptidase inhibitor 3)
- TMEM47 (transmembrane protein 47)
- TNC (tenascin C)
- TNS2 (tensin 2)
- TPM2 (tropomyosin 2)
